# NONMMUG039739

Organism: Mus musculus
Source: miEAA, NPInter precursor

microRNAs (3):
mmu-mir-302a mmu-mir-494 mmu-mir-152
